Platelet anisocytosis
Homo sapiens, Human Phenotype Ontology gene annotations

Abnormally increased variability in the size of platelets.

Identifier: HP:0032438
Parent terms: is a Abnormal platelet morphology

Genes with this phenotype in their diseases (11):
- TUBA8 (tubulin alpha 8): Autosomal dominant macrothrombocytopenia (ORPHA:140957, frequent)
- TRPM7 (transient receptor potential cation channel subfamily M member 7): Autosomal dominant macrothrombocytopenia (ORPHA:140957, frequent)
- ACTB (actin beta): ACTB-associated syndromic thrombocytopenia (OMIM:620475, 4/4)
- GP1BB (glycoprotein Ib platelet subunit beta): Autosomal dominant macrothrombocytopenia (ORPHA:140957, frequent)
- ACTN1 (actinin alpha 1): platelet-type bleeding disorder 15 (OMIM:615193, 13/13); Autosomal dominant macrothrombocytopenia (ORPHA:140957, frequent)
- ITGA2B (integrin subunit alpha 2b): platelet-type bleeding disorder 16 (OMIM:187800, 5/5); Autosomal dominant macrothrombocytopenia (ORPHA:140957, frequent)
- GFI1B (growth factor independent 1B transcriptional repressor): Autosomal dominant macrothrombocytopenia (ORPHA:140957, frequent)
- GP1BA (glycoprotein Ib platelet subunit alpha): Autosomal dominant macrothrombocytopenia (ORPHA:140957, frequent)
- TUBB1 (tubulin beta 1 class VI): Autosomal dominant macrothrombocytopenia (ORPHA:140957, frequent)
- TPM4 (tropomyosin 4): Autosomal dominant macrothrombocytopenia (ORPHA:140957, frequent)
- ITGB3 (integrin subunit beta 3): bleeding disorder, platelet-type, 24 (OMIM:619271, 15/15); Autosomal dominant macrothrombocytopenia (ORPHA:140957, frequent)
